Gene set: PMC4510000-supp Gr.179044.114 Supplemental Tables.xlsx-ST12-Unnamed 5 KLF6
Species: Homo sapiens
Database: Enrichr library Rummagene transcription factors
Study: PMC4510000
Set type: gene sets mined from supplementary tables of open-access papers
Resource: https://rummagene.com/

Genes (25):
ABT1, ACTG1, COPS7B, CTC1, EPN2, FCGR2A, GSTCD, HAGH, IL1RN, KDELR3, MPZL1, NME1-NME2, NME2, NME2P1, PRSS16, SELENOH, SLC44A1, SNAP47, SSBP1, TGDS, TGS1, TMEM69, TOP3B, TOR1AIP1, TSEN15
